# proteasome core complex, alpha-subunit complex (GO:0019773)

Organism: Homo sapiens
Source: miEAA, GO Annotations indirect mature

microRNAs (77):
hsa-miR-548aj-3p, hsa-miR-4694-3p, hsa-miR-548f-5p, hsa-miR-26a-5p, hsa-miR-3688-3p, hsa-miR-548d-3p, hsa-miR-4302, hsa-miR-6800-3p, hsa-miR-6733-3p, hsa-miR-3668, hsa-miR-192-3p, hsa-miR-548ah-3p, hsa-miR-206, hsa-miR-302c-5p, hsa-miR-346, hsa-miR-153-5p, hsa-miR-218-1-3p, hsa-miR-548g-5p, hsa-miR-6768-3p, hsa-miR-1257, hsa-miR-613, hsa-miR-30e-5p, hsa-miR-186-5p, hsa-miR-548ac, hsa-miR-548x-5p,
hsa-miR-548bb-3p, hsa-let-7a-5p, hsa-miR-548aq-3p, hsa-miR-92b-3p, hsa-miR-6505-3p, hsa-miR-3973, hsa-miR-3185, hsa-miR-224-3p, hsa-miR-548h-3p, hsa-miR-100-5p, hsa-miR-466, hsa-miR-616-3p, hsa-miR-1197, hsa-miR-29c-3p, hsa-miR-548aj-5p, hsa-miR-548ae-3p, hsa-miR-548l, hsa-miR-891b, hsa-miR-548am-3p, hsa-miR-4789-3p, hsa-miR-548z, hsa-miR-520h, hsa-miR-522-3p, hsa-miR-548x-3p, hsa-miR-4772-3p,
hsa-miR-4709-3p, hsa-miR-595, hsa-miR-212-3p, hsa-miR-548aw, hsa-miR-99a-5p, hsa-miR-651-5p, hsa-miR-548j-3p, hsa-miR-3159, hsa-miR-147a, hsa-miR-520g-3p, hsa-miR-378a-3p, hsa-miR-324-5p, hsa-miR-659-3p, hsa-let-7e-5p, hsa-miR-1-3p, hsa-miR-4643, hsa-miR-497-3p, hsa-miR-1250-3p, hsa-miR-5701, hsa-miR-132-3p, hsa-miR-92a-3p, hsa-miR-3978, hsa-miR-106b-5p, hsa-miR-1468-3p, hsa-miR-5680,
hsa-miR-191-5p, hsa-miR-193b-3p
